Relations of Homo sapiens UGT1A4 in MSigDB transcription factor motif sets, through Pathway Commons

UGT1A4 has its expression controlled by HNF1A.